Organism: Homo sapiens
Source: Enrichr library PFOCR Pathways 2023
Set type: genes read from a pathway figure of a published paper
Resource: https://pfocr.wikipathways.org/

Genes (9):
- NFATC1 (nuclear factor of activated T cells 1)
- ORAI1 (ORAI calcium release-activated calcium modulator 1)
- OSCAR (osteoclast associated Ig-like receptor)
- SIRPB1 (signal regulatory protein beta 1)
- SIRPB1A
- SIRPB1B
- SIRPB1C
- SYK (spleen associated tyrosine kinase)
- TRAF6 (TNF receptor associated factor 6)

Set: PMC3851046 F7
Study: PMC3851046
